# artery wall

Organism: Homo sapiens
Source: Harmonizome dataset TISSUES Text-mining Tissue Protein Expression Evidence Scores
Set type: tissue
Association: protein-tissue associations from automated text-mining of biomedical literature
Measurement: association by text-mining

The wall of an artery consists typically of an outer coat (tunica externa), a middle coat (tunica media), and an inner coat (tunica intima). (BRENDA Tissue and Enzyme Source Ontology, BTO_0002009)

Genes (885):
APOE APOB PCNA VCAM1 ACE PDGFB LPA MMP2 CCL2 LDLR FN1 CRP NOS3 CD68 VWF MMP9 F3 ICAM1 PLG TGFB1 FGF2 APOA1 CMA1 PDGFA PLAT
ALB VCAN F8 EDN1 ABCA1 HBA1 HBA2 MYH11 OLR1 SPP1 SORL1 COG2 ELN BGN TIMP1 TAGLN SERPINE1 TNF SMTN PDGFRB INS LPL SCARB1 CD34 GLB1
TFPI DCN HSPD1 KNG1 SELE EDA SERPINC1 SEBOX MGP IL1B TIMP2 MMP1 PLA2G7 SELP MPO PLAU PON1 MMP3 CD4 HMOX1 EDNRA VEGFA IL6 AKT1 CCR2
AHSG FGF1 AAAS PPARG PTGIR SOD2 UGDH CALD1 DNTT MAPK3 JUN HBEGF REN THBD LDB3 PDGFRA ESAM CD36 IGF1 MMP12 CD44 TNC ABCG1 CD40LG SCARB2
ITGA2B HMGCR CABIN1 MMP14 CETP CCND1 LCAT TP53 TNFRSF11B GJA4 CCN2 NPPC F7 DECR1 SLC17A4 MYOCD NOX1 EGR1 PTH NOS2 SMAD3 SAMD1 CDK2 SCARF1 APOC3
FOS ENPP1 PLA2G1B VCL PTGS2 CTSS ADM APOA2 GPR180 CDKN1B TAC1 OR7D4 MTOR NFKBIA CXCL8 AGER SERPIND1 TSPO MTHFR GPR25 ITGAM CD40 SERP1 ALPL IL10
THBS1 ALPG ALPP NOTCH3 PDGFC TLR4 MYH10 MYLK MPV17 CX3CR1 CDH5 PLGLB1 BAX F2 KDR F2R CLU EIF2AK3 P2RY13 PPARA CD55 AGTR1 PTGIS FLT1 LARGE1
NOTCH4 LTBP1 ABHD2 NOX4 CAV1 CDKN1A ACTG1 TSLIG1 S100A4 CST3 ACTB HIF1A FBN1 FHL5 CASP3 COL1A2 MEOX2 FTH1 HAS2 CDK4 PLTP SCEL MMP7 RBP1 CD163
PROM1 GAPDH FTL ACP3 S100A9 ALOX5 PGF CYBA PLA2G10 PCLAF SOD3 GPR171 KLF5 ESR1 CPN1 CCR5 MMP25 FAM131C GJA1 TGFBR2 BMPR2 PTCH1 KIF6 CTSF LIPA
SMAD2 CEL TLR2 APOH PPBP LOX TF LRP1B CD79A TOR2A FASLG WAC CCL18 NF1 PPP1R12A ITGB3 MYH9 SDC2 COL14A1 MMD NAT10 TIMP3 FUT4 HLA-B IGF1R
MIB1 MDM2 APOBEC1 UTS2 GP1BA NFKBIB ITGAV SPRR3 MGAM CAT ITGAL IL1A APOA5 CXCL12 CCR1 APOC2 PF4 ITGA2 AIF1 PON3 MYDGF ANGPT1 SREBF2 SST MMP13
MIF ITGA4 DDAH2 ARHGEF26 SMUG1 CXCR3 GPX1 CX3CL1 BCAN AKR7A2 RGS5 MAP2K3 B3GALT4 PAPPA NUDT6 DNM2 FAR1 STAT3 NT5E SPARC IL4 CXCL9 GUCY2C ATP1A1 MBTPS1
NPR1 PLA2G2A PRG4 TBXA2R RAC3 AXL HMCES TGFB3 RAC1 IL2RA BCL2L1 TNS1 GPX5 SYNRG PTEN GPX4 DXO SOAT1 LUM TGFBR1 SLC38A4 MKI67 CALCA CKLF SLC17A3
NOTCH1 FBL VEGFC CSF1R BPHL TGFB2 PYM1 CCL3 GPR79P RTN4 BGLAP CSF2 RB1 USP11 VASN TXNL1 ESR2 ADGRE1 FBXL20 AOC3 SRC KLF2 LARS1 LYVE1 CBS
FSCN3 ELANE CXCL10 TPM1 TNPO2 FGFR1 CXCL16 SLC7A4 FSCN2 HDC KLK1 PSRC1 GCAT IBSP CEACAM8 PROS1 PON2 NPPA WTAP ADIPOQ CD59 CADM1 FBLL1 ILK PIK3R2
ADAMTS7 HEY2 C3 GPR32 TFG HRH1 PNMA2 LMF1 LEP CCN1 RUNX2 LGALS7B F5 PRF1 CP TIMP4 CSRP2 KRTAP1-3 ADAMTS1 ADGRA2 SIRT1 NAALADL1 NUBPL DAND5 KRTAP1-1
MMP28 CDH13 SCUBE3 ANXA4 PTAFR IL1RN SLCO2A1 SMC5 AGT SLC2A10 S100A12 HMMR UBAP1 ALOX15 NCEH1 IL18 PLIN2 FABP4 HABP2 APOBR ALOX15B ADAMTS3 CDKN2A-AS1 TMEM170A PTGES
MMP8 TNNT2 AGBL1 ADAMTS4 NR1H3 MIR145 TNFSF4 FSD2 LIPE BRD4 TANC1 OR2B2 AP3S2 CES3 ARL6IP5 GAS6 ACAT1 ANXA5 TREML4 NACAD NAMPT APOO PLA2G2D ACE2 CDKN2B
GP6 MSR1 BSG SAA1 S100A8 GPANK1 TNFRSF12A SOAT2 PPIA ABCG4 ZKSCAN1 SELPLG ITLN1 CTSK COX5A ZNF23 MMP10 SREBF1 MIA3 LVRN TFPI2 EXOSC4 CFDP1 LIPC CCL5
GPR78 GOLPH3 BMP2K NPC1 F11R SMCP CRIP2 TNNI3 JPH1 ALOX12B PLIN4 PROCR LGMN CCL21 EFL1 CTHRC1 NR4A3 LTB4R CES1 PLIN1 CCL19 HMGB1 JAK2 CARD8 PCSK5
MTAP IL33 SDC4 RETN BMS1 PLIN5 ADAM8 AMH POU2F3 KLF4 CREG1 PDGFD SRF CSN1S1 TNFRSF14 CARD17P MERTK DCBLD2 TRIM24 DUX4L9 DUX4L4 SERPINB1 CTSL RNF149 MYD88
APOM ADM2 MDK ATF6 OGN SKP2 STIM1 IGFBP3 IRF8 CAPS2 HP ARPC5 HPR ABCB4 S1PR2 F10 MAPKAP1 AGTR2 ZNF202 CCDC88A PARP1 STON1-GTF2A1L CHIT1 STARD3 OSBPL8
ORAI3 CYREN TMBIM1 MSRA ORAI1 ECE1 GPBP1 ANGPT2 LYPLAL1 PRSS30P CCL13 CCR7 ALOXE3 CH25H FOXP3 SSH3 DOCK7 NMRK2 SCPEP1 ORAI2 ARG1 NAV2 IL18BP MXD1 AGTRAP
NPR3 BRAP CYP2S1 HEY1 JAG1 KIF20A PTPN1 TRAF6 TNFSF12 MON2 GIP CNN1 TRO FAM3A LIPG PAK1 AP1G1 DYNLRB2 UHMK1 HAS3 SERPINH1 LPAR4 QSOX2 MAPK8 RRAD
ADAM23 PTCRA HDGF RBP4 RAMP1 CCNG1 CDKN1C NOC2L RAC2 CD83 MIR185 SERPINF1 SERPINA9 LCN2 S100A10 TIMM44 PTPN11 RAPGEF2 ATP10D SCUBE1 SLC25A16 MFN2 HSPA4 NFAT5 IL17A
HPSE2 ABCG5 JAM3 ABCA7 CLPS IRF1 CPB2 PTPN9 SSH2 ADAMTS9 SETDB2 CYP27A1 SLC16A8 LEPR KCNN4 C1QTNF9 BIRC5 FGF23 OR10R2 ERN2 PEX10 TRPC1 IER3 S1PR3 MRC1
NR1H2 NRG1 C1QTNF3 DNAJC1 NR1H4 DEGS2 NFATC1 SNN OR10A4 TDP1 ADAM22 SELL HAMP HLA-DMA NAT1 CA6 ADAM10 PDXK ITGAD NFKB2 TBC1D4 CIB1 OR10K1 UNC5B GPR135
ATP8B1 CXCR2 GSK3B ABCB11 NFE2L2 ACTA2 PLA2G2F PLPP3 MIR96 CDKN2A HPSE KDM6B TNFSF18 APOL1 STAT1 ADAM15 HPS3 NOX5 FKBP1A PKN1 AOC2 PHLDA1 TNFRSF8 PLCH2 GNMT
FABP3 VASP IL15 MAN1A1 OR6B2 SPAG1 CREB1 IGFBP4 LY86 BMP2 STIM2 CHAD LARP6 ST6GALNAC4 MAP2K1 ZFP36 CCN4 ADAM17 PLA2G2E MDC1 HCAR2 NR4A1 GDF15 DDIT3 LRRFIP1
SNTG1 HOXD4 TMEM51 THBS3 MIR221 CNR2 CXCR6 HFE ADIPOR1 DNM1 HM13 NPY5R C5AR1 MTTP CSRP1 SMPD1 SLC50A1 HDAC9 CHAC1 FUCA1 HAS1 PDP1 PGRMC1 LGALS3 NTN1
ACKR5 CTH CSK PCSK9 COA8 IRS1 NDST1 EGFR PSMC6 CD86 PPM1D TGM2 COL15A1 PCDH8 MRTFA RPS12 PDHX RARA NBN CFAP74 CCN3 TRAF4 P4HB ROCK1P1 TRPC4
MYEF2 LINGO1 CXCL1 OR10T2 CAVIN3 POSTN RECK FBLN5 RFX5 GZMB PRRC2A RPS6KB1 HAND1 ATG13 KALRN DDR2 CDK10 VAV1 RBPJ SDC3 PTPRZ1 TNFRSF25 ARHGEF12 NCBP3 IGLV2-8
SIN3B LILRB1 PODN APOC1 TIPE2 TYMP AAMP USF1 EPHB4 FGG SMPD2 ADGRL4 HLA-C BMP6 FADS3 SMC2 SERPINF2 GGT1 UCK1 CHID1 SMOC2 SLC67A1 CA8 UCKL1 TPRG1L
TNFSF15 NHERF1 MAPK14 CCL23 ADAMDEC1 TNFRSF4 C3AR1 PTN PTPN12 TCIM TFCP2 CCT7 GIT1 UTS2R EDIL3 PTGES3 ROCK1 FOXO1 IL10RA NDRG2 SIRT5 SGMS2 DPP4 ULK1 ETV3
CROT HK2 EFNA1 P2RY2 CD1C WWOX C19orf33 ID1 HINT1 FDFT1 ANGPTL3 F9 ARHGEF16 MNX1 NOTO IL2 DUOX2 TGOLN2 DUOX1 PLXNB1 NFATC2IP FGFR2 SOX18 HDAC3 UCK2
HMGB3 SCUBE2 DDR1 MRPL13 NPY TRIM46 GHRL BMPR1A CDSN NPC1L1
